# calcium-dependent protein binding (GO:0048306)

Organism: Homo sapiens
Source: miEAA, GO Annotations indirect mature

microRNAs (631):
hsa-miR-764, hsa-miR-556-3p, hsa-miR-548as-3p, hsa-miR-26b-5p, hsa-miR-769-3p, hsa-miR-128-3p, hsa-miR-378b, hsa-miR-324-3p, hsa-miR-101-5p, hsa-miR-676-3p, hsa-miR-3155a, hsa-miR-302b-3p, hsa-miR-4269, hsa-miR-516b-5p, hsa-miR-4439, hsa-miR-636, hsa-miR-4280, hsa-miR-1324, hsa-miR-4312, hsa-miR-152-3p, hsa-miR-1911-5p, hsa-miR-4520-3p, hsa-miR-5197-5p, hsa-miR-4646-3p, hsa-miR-6512-3p,
hsa-miR-4649-3p, hsa-miR-4710, hsa-miR-218-5p, hsa-miR-548j-5p, hsa-miR-6852-5p, hsa-miR-4640-5p, hsa-miR-19a-5p, hsa-miR-16-5p, hsa-miR-122-5p, hsa-miR-4793-3p, hsa-miR-5680, hsa-miR-6072, hsa-miR-4311, hsa-miR-33a-3p, hsa-miR-4708-5p, hsa-miR-6776-3p, hsa-miR-3175, hsa-miR-30a-5p, hsa-miR-3973, hsa-miR-519d-3p, hsa-miR-141-3p, hsa-miR-548am-5p, hsa-miR-4673, hsa-miR-4736, hsa-miR-593-5p,
hsa-miR-449b-5p, hsa-miR-324-5p, hsa-miR-4747-5p, hsa-miR-548t-5p, hsa-miR-6764-3p, hsa-miR-29b-3p, hsa-miR-5699-3p, hsa-miR-98-5p, hsa-miR-582-3p, hsa-miR-510-3p, hsa-miR-4310, hsa-miR-4320, hsa-miR-4633-3p, hsa-miR-548ap-5p, hsa-miR-6884-5p, hsa-miR-7150, hsa-miR-6500-5p, hsa-miR-6804-3p, hsa-miR-548s, hsa-miR-567, hsa-miR-27b-5p, hsa-miR-375-3p, hsa-miR-4652-3p, hsa-miR-221-3p, hsa-miR-520f-3p,
hsa-miR-6883-5p, hsa-miR-6783-5p, hsa-miR-5007-3p, hsa-miR-4743-5p, hsa-miR-3924, hsa-miR-3202, hsa-miR-3613-3p, hsa-miR-7977, hsa-miR-106b-5p, hsa-miR-5008-5p, hsa-miR-6785-5p, hsa-miR-641, hsa-miR-876-3p, hsa-miR-6832-5p, hsa-miR-20a-5p, hsa-miR-3160-3p, hsa-miR-548u, hsa-miR-4731-5p, hsa-miR-4322, hsa-miR-6805-5p, hsa-miR-708-5p, hsa-miR-6134, hsa-miR-6802-5p, hsa-miR-450a-5p, hsa-miR-8485,
hsa-miR-873-5p, hsa-miR-499a-3p, hsa-miR-6720-5p, hsa-miR-7106-3p, hsa-miR-890, hsa-miR-454-3p, hsa-miR-199b-5p, hsa-miR-4696, hsa-miR-372-5p, hsa-miR-644a, hsa-miR-6088, hsa-miR-3665, hsa-miR-548at-3p, hsa-miR-661, hsa-miR-181b-5p, hsa-miR-4774-3p, hsa-miR-4524b-3p, hsa-miR-3925-3p, hsa-miR-30b-5p, hsa-miR-4433b-3p, hsa-miR-222-3p, hsa-miR-548h-5p, hsa-miR-3929, hsa-miR-3686, hsa-miR-519e-5p,
hsa-miR-32-3p, hsa-miR-1-3p, hsa-miR-4265, hsa-miR-149-3p, hsa-miR-548ah-5p, hsa-miR-548au-5p, hsa-miR-338-5p, hsa-let-7g-3p, hsa-miR-6828-5p, hsa-miR-643, hsa-miR-6715a-3p, hsa-miR-6801-5p, hsa-miR-3167, hsa-miR-548b-5p, hsa-miR-30c-2-3p, hsa-miR-5703, hsa-miR-4686, hsa-miR-7157-5p, hsa-miR-4751, hsa-miR-3178, hsa-miR-665, hsa-miR-301b-3p, hsa-miR-147a, hsa-miR-30e-5p, hsa-miR-1247-3p,
hsa-miR-1245b-3p, hsa-miR-4733-5p, hsa-miR-4433b-5p, hsa-miR-4430, hsa-miR-296-5p, hsa-miR-526b-3p, hsa-miR-760, hsa-miR-520b-3p, hsa-miR-634, hsa-miR-6779-5p, hsa-miR-5701, hsa-miR-762, hsa-miR-6891-5p, hsa-miR-3689b-3p, hsa-miR-520d-3p, hsa-miR-1301-3p, hsa-miR-1910-3p, hsa-miR-3191-5p, hsa-miR-7855-5p, hsa-miR-548aq-5p, hsa-miR-3133, hsa-miR-4509, hsa-miR-7-5p, hsa-miR-1273h-5p, hsa-miR-6505-5p,
hsa-miR-3612, hsa-miR-3128, hsa-miR-6835-3p, hsa-miR-326, hsa-miR-4683, hsa-miR-6770-5p, hsa-miR-7854-3p, hsa-miR-943, hsa-miR-3658, hsa-miR-3622a-5p, hsa-miR-30c-5p, hsa-miR-6807-5p, hsa-miR-4725-3p, hsa-miR-493-3p, hsa-miR-3166, hsa-miR-3662, hsa-miR-5690, hsa-miR-4478, hsa-miR-136-5p, hsa-miR-519c-3p, hsa-miR-19a-3p, hsa-let-7a-5p, hsa-miR-29a-3p, hsa-miR-301a-3p, hsa-miR-3137,
hsa-miR-877-3p, hsa-miR-185-5p, hsa-miR-6797-3p, hsa-miR-5088-5p, hsa-miR-650, hsa-miR-4538, hsa-miR-3914, hsa-miR-6792-5p, hsa-miR-4316, hsa-miR-3161, hsa-miR-4449, hsa-miR-449a, hsa-miR-371b-5p, hsa-miR-548c-3p, hsa-miR-23a-3p, hsa-miR-196a-3p, hsa-miR-6516-3p, hsa-miR-29b-1-5p, hsa-miR-18b-3p, hsa-miR-4659a-5p, hsa-miR-520g-3p, hsa-miR-4768-3p, hsa-miR-3163, hsa-miR-3200-3p, hsa-let-7a-2-3p,
hsa-miR-181a-5p, hsa-miR-302d-3p, hsa-miR-6510-5p, hsa-miR-4514, hsa-miR-4516, hsa-miR-3934-3p, hsa-miR-6829-5p, hsa-miR-206, hsa-miR-767-3p, hsa-miR-4687-5p, hsa-miR-23b-3p, hsa-miR-3065-5p, hsa-miR-122b-5p, hsa-miR-8082, hsa-miR-6847-5p, hsa-miR-5093, hsa-miR-3173-3p, hsa-miR-331-3p, hsa-miR-6762-3p, hsa-miR-320a-3p, hsa-miR-4733-3p, hsa-miR-8071, hsa-miR-216a-3p, hsa-miR-5196-5p, hsa-miR-548an,
hsa-miR-6771-3p, hsa-miR-548t-3p, hsa-miR-1304-5p, hsa-miR-486-5p, hsa-miR-3194-5p, hsa-miR-4284, hsa-miR-3937, hsa-miR-876-5p, hsa-miR-520c-3p, hsa-miR-4659b-5p, hsa-miR-3923, hsa-miR-374c-5p, hsa-miR-552-5p, hsa-miR-26a-5p, hsa-miR-4726-5p, hsa-miR-10b-5p, hsa-miR-3187-5p, hsa-miR-29c-3p, hsa-miR-550b-2-5p, hsa-miR-1253, hsa-miR-3666, hsa-miR-208a-5p, hsa-miR-5189-3p, hsa-miR-568, hsa-miR-6815-5p,
hsa-miR-18a-3p, hsa-miR-5590-5p, hsa-miR-6516-5p, hsa-miR-31-5p, hsa-miR-149-5p, hsa-miR-575, hsa-miR-4797-5p, hsa-miR-7703, hsa-miR-519a-3p, hsa-miR-124-3p, hsa-miR-548ak, hsa-miR-5586-3p, hsa-miR-378i, hsa-miR-501-3p, hsa-miR-302c-3p, hsa-miR-3138, hsa-miR-612, hsa-miR-143-3p, hsa-miR-6851-3p, hsa-miR-508-5p, hsa-miR-4491, hsa-miR-455-3p, hsa-let-7b-5p, hsa-miR-6818-3p, hsa-miR-28-5p,
hsa-miR-561-3p, hsa-miR-369-3p, hsa-miR-6499-5p, hsa-miR-5588-3p, hsa-miR-548ap-3p, hsa-miR-483-3p, hsa-miR-34a-5p, hsa-miR-5589-3p, hsa-miR-30b-3p, hsa-miR-130b-3p, hsa-miR-574-5p, hsa-miR-146a-5p, hsa-miR-593-3p, hsa-miR-155-5p, hsa-miR-378e, hsa-miR-5579-3p, hsa-miR-92b-3p, hsa-miR-548ay-5p, hsa-miR-511-3p, hsa-miR-17-5p, hsa-miR-652-3p, hsa-miR-133b, hsa-miR-194-3p, hsa-miR-4453, hsa-miR-4760-5p,
hsa-miR-939-3p, hsa-miR-6499-3p, hsa-miR-422a, hsa-miR-548ba, hsa-miR-548as-5p, hsa-miR-6891-3p, hsa-miR-6780a-5p, hsa-miR-223-5p, hsa-miR-20b-5p, hsa-miR-7161-5p, hsa-miR-3926, hsa-miR-6765-3p, hsa-miR-4741, hsa-miR-744-5p, hsa-miR-4302, hsa-miR-130a-3p, hsa-miR-1914-5p, hsa-miR-135a-5p, hsa-miR-1261, hsa-miR-148b-3p, hsa-miR-93-5p, hsa-miR-125a-5p, hsa-miR-3622b-5p, hsa-miR-580-5p, hsa-miR-513c-3p,
hsa-miR-144-3p, hsa-miR-19b-1-5p, hsa-miR-520e-3p, hsa-miR-1305, hsa-miR-7851-3p, hsa-miR-548e-5p, hsa-miR-6780b-5p, hsa-miR-5189-5p, hsa-miR-6089, hsa-miR-6511a-5p, hsa-miR-376c-3p, hsa-miR-3911, hsa-miR-3154, hsa-miR-409-5p, hsa-miR-103a-3p, hsa-miR-100-3p, hsa-miR-6840-3p, hsa-miR-6865-5p, hsa-miR-4695-5p, hsa-miR-5580-3p, hsa-miR-3155b, hsa-miR-6828-3p, hsa-miR-185-3p, hsa-miR-4307, hsa-miR-4743-3p,
hsa-miR-4252, hsa-miR-2467-5p, hsa-miR-630, hsa-miR-4480, hsa-miR-4662b, hsa-miR-1827, hsa-miR-378h, hsa-miR-4295, hsa-miR-944, hsa-miR-766-3p, hsa-miR-4728-5p, hsa-miR-140-3p, hsa-miR-3664-3p, hsa-miR-373-5p, hsa-miR-302a-3p, hsa-miR-132-3p, hsa-let-7c-3p, hsa-miR-7515, hsa-miR-4446-3p, hsa-miR-4722-5p, hsa-miR-4690-5p, hsa-miR-619-3p, hsa-miR-193b-3p, hsa-let-7e-5p, hsa-miR-6880-5p,
hsa-miR-373-3p, hsa-miR-32-5p, hsa-miR-6830-5p, hsa-miR-5001-5p, hsa-miR-33a-5p, hsa-miR-4434, hsa-miR-4533, hsa-miR-4530, hsa-miR-8065, hsa-miR-34c-5p, hsa-miR-3975, hsa-miR-106a-5p, hsa-miR-8055, hsa-miR-106a-3p, hsa-miR-6515-5p, hsa-miR-3158-3p, hsa-miR-6848-5p, hsa-miR-4671-3p, hsa-miR-299-3p, hsa-miR-548ay-3p, hsa-miR-1249-5p, hsa-miR-561-5p, hsa-miR-3136-5p, hsa-miR-493-5p, hsa-miR-3134,
hsa-miR-6808-5p, hsa-miR-4534, hsa-miR-548az-5p, hsa-miR-548bb-5p, hsa-miR-1292-3p, hsa-miR-4647, hsa-miR-19b-3p, hsa-miR-759, hsa-miR-613, hsa-miR-548ai, hsa-miR-4802-5p, hsa-miR-8085, hsa-miR-20b-3p, hsa-miR-484, hsa-miR-19b-2-5p, hsa-miR-196a-5p, hsa-miR-6746-5p, hsa-miR-339-5p, hsa-miR-377-5p, hsa-miR-6797-5p, hsa-miR-6715b-5p, hsa-miR-518c-5p, hsa-miR-148a-3p, hsa-miR-335-5p, hsa-miR-3928-3p,
hsa-miR-520a-3p, hsa-miR-3179, hsa-miR-129-5p, hsa-miR-3689c, hsa-miR-7847-3p, hsa-miR-4492, hsa-miR-4732-5p, hsa-miR-1278, hsa-miR-655-3p, hsa-miR-510-5p, hsa-miR-4776-3p, hsa-miR-208b-5p, hsa-miR-6765-5p, hsa-miR-4668-5p, hsa-miR-4433a-3p, hsa-miR-3683, hsa-miR-378d, hsa-miR-519b-3p, hsa-miR-27a-5p, hsa-miR-4709-5p, hsa-miR-5004-5p, hsa-miR-513a-3p, hsa-miR-3139, hsa-miR-556-5p, hsa-miR-4774-5p,
hsa-miR-6724-5p, hsa-miR-6768-5p, hsa-miR-127-3p, hsa-miR-4692, hsa-miR-598-3p, hsa-miR-372-3p, hsa-miR-6867-5p, hsa-miR-765, hsa-miR-6819-3p, hsa-miR-6849-3p, hsa-miR-4763-3p, hsa-miR-103a-2-5p, hsa-miR-4675, hsa-miR-891b, hsa-miR-548ae-5p, hsa-miR-4257, hsa-miR-4770, hsa-miR-4531, hsa-miR-6874-5p, hsa-miR-183-5p, hsa-miR-6720-3p, hsa-miR-2467-3p, hsa-miR-548ar-5p, hsa-miR-4498, hsa-miR-4422,
hsa-miR-199a-5p, hsa-miR-330-5p, hsa-miR-4781-3p, hsa-miR-3609, hsa-miR-6860, hsa-miR-615-3p, hsa-miR-3679-5p, hsa-miR-450b-5p, hsa-miR-421, hsa-miR-6077, hsa-miR-30d-5p, hsa-miR-378f, hsa-miR-3934-5p, hsa-miR-1915-3p, hsa-miR-3188, hsa-miR-6825-5p, hsa-miR-4271, hsa-miR-653-5p, hsa-miR-10a-5p, hsa-miR-3152-5p, hsa-miR-6824-3p, hsa-miR-4421, hsa-miR-559, hsa-miR-133a-3p, hsa-miR-1224-5p,
hsa-miR-664a-3p, hsa-miR-648, hsa-miR-1909-5p, hsa-miR-499b-3p, hsa-miR-1270, hsa-miR-515-5p, hsa-miR-4296, hsa-miR-6846-5p, hsa-miR-25-3p, hsa-miR-6799-5p, hsa-miR-8061, hsa-miR-3606-3p, hsa-miR-15a-5p, hsa-miR-1185-5p, hsa-miR-4428, hsa-miR-616-5p, hsa-miR-505-5p, hsa-miR-6165, hsa-miR-548aa, hsa-miR-6731-5p, hsa-miR-92a-3p, hsa-miR-548ab, hsa-miR-4495, hsa-miR-570-5p, hsa-miR-3680-3p,
hsa-miR-4635, hsa-miR-142-3p, hsa-miR-302e, hsa-miR-6764-5p, hsa-miR-4426, hsa-miR-15b-5p, hsa-miR-4258, hsa-miR-658, hsa-miR-8064, hsa-miR-195-5p, hsa-miR-4638-3p, hsa-miR-520h, hsa-miR-548ad-5p, hsa-miR-1246, hsa-miR-1285-3p, hsa-miR-6893-5p, hsa-miR-507, hsa-miR-1279, hsa-miR-192-3p, hsa-miR-6508-3p, hsa-miR-3689a-3p, hsa-miR-548y, hsa-miR-620, hsa-miR-6851-5p, hsa-miR-181d-5p,
hsa-miR-4487, hsa-miR-557, hsa-miR-548c-5p, hsa-miR-1227-3p, hsa-miR-548i, hsa-miR-502-3p, hsa-miR-3689d, hsa-miR-548w, hsa-miR-940, hsa-miR-4657, hsa-miR-548ag, hsa-miR-6079, hsa-miR-1207-5p, hsa-miR-451a, hsa-miR-6086, hsa-miR-542-3p, hsa-miR-3192-5p, hsa-miR-9500, hsa-miR-7160-5p, hsa-miR-7856-5p, hsa-miR-3157-5p, hsa-miR-302c-5p, hsa-miR-4645-5p, hsa-miR-3681-3p, hsa-miR-6728-3p,
hsa-miR-7845-5p, hsa-miR-548a-5p, hsa-miR-4433a-5p, hsa-miR-2681-5p, hsa-miR-1290, hsa-miR-297, hsa-miR-6876-5p, hsa-miR-3652, hsa-miR-2114-5p, hsa-miR-378c, hsa-miR-1273c, hsa-miR-607, hsa-miR-558, hsa-miR-7106-5p, hsa-miR-371a-5p, hsa-miR-181c-5p, hsa-miR-6773-5p, hsa-miR-548o-5p, hsa-miR-378a-3p, hsa-miR-6076, hsa-miR-485-5p, hsa-miR-4676-5p, hsa-miR-2355-3p, hsa-miR-3117-5p, hsa-miR-6877-3p,
hsa-miR-24-3p, hsa-miR-548d-5p, hsa-miR-6771-5p, hsa-miR-1825, hsa-miR-4476, hsa-miR-653-3p
